Organism: Xenopus laevis
Source: Alliance of Genome Resources disease annotations
Evidence codes: IEA electronic annotation

Associated genes (2):
- pik3r1.S (phosphoinositide-3-kinase regulatory subunit 1 S homeolog): marker via orthology, IEA based on PIK3R1 (Hsa) | implicated via orthology, IEA based on PIK3R1 (Hsa)
- pik3r1.L (phosphoinositide-3-kinase regulatory subunit 1 L homeolog): marker via orthology, IEA based on PIK3R1 (Hsa) | implicated via orthology, IEA based on PIK3R1 (Hsa)

Further genes annotated to more specific terms (74):
alk.L alk.S alkal1.L alkal1.S alkal2.L alkal2.S alox5ap.L alox5ap.S apc.L apc.S arid1a.L arid1a.S arid1b.L arid1b.S brca2.L cadm2.L cadm2.S cdk6.L cdk6.S chaf1a.L chaf1a.S ctnnb1.L ctnnb1.S elp1.S fas.S
gstm1.S gstt1.L hif1a.L hif1a.S igf1r.L igf1r.S kdm1b.L kdm4b.L kdm4c.L kdm4c.S kif1b.L kif1b.S mgmt.L mgmt.S mtfp1.L mtr.L mycn.L mycn.S nkain2.L nodal.L nodal.S nsd1.L nsd1.S ntrk1.L ntrk1.S
pdgfra.L pdgfra.S pecam1.L pecam1.S phox2b.L phox2b.S ptch2.L ptch2.S rb1.S scnn1a.L scnn1a.S serpinf1.L sncg.L sncg.S snrpe.L snrpe.S sufu.L sufu.S tp53.L tp53.S tp73.L tp73.S tsc2.L tsc2.S

Disease: astroblastoma
A malignant astrocytoma that is characterized by tumor cells with characteristics suggestive of an astrocytic origin (positive for GFAP), arranged perivascularly.
Identifier: DOID:7305
Synonyms: astroblastomas; ependymoastrocytoma; ependymoastrocytomas; neuroepithelial neoplasm; neuroepithelial neoplasms; neuroepithelial tumor
Parent terms: is a neuroectodermal tumor; is a malignant astrocytoma; is a Glandular and Epithelial Neoplasms
Child terms with annotated genes: retinoblastoma (11); Primitive Neuroectodermal Tumors (63)
